# Toxemia of pregnancy

Organism: Homo sapiens
Source: Human Phenotype Ontology gene annotations

Pregnancy-induced toxic reactions of the mother that can be as harmless as slight Maternal hypertension or as life threatening as Eclampsia.

Genes with this phenotype in their diseases (1):
- LBR (lamin B receptor): Greenberg dysplasia (OMIM:215140, 1/2)

Further genes annotated to more specific terms (26):
- ADGRG6 (adhesion G protein-coupled receptor G6)
- NR1H4 (nuclear receptor subfamily 1 group H member 4)
- NR3C2 (nuclear receptor subfamily 3 group C member 2)
- FDXR (ferredoxin reductase)
- SPTBN1 (spectrin beta, non-erythrocytic 1)
- EP300 (EP300 lysine acetyltransferase)
- STOX1 (storkhead box 1)
- CYP11B2 (cytochrome P450 family 11 subfamily B member 2)
- CFI (complement factor I)
- DHPS (deoxyhypusine synthase)
- HELLPAR (HELLP associated long non-coding RNA)
- CD46 (CD46 molecule)
- CFH (complement factor H)
- CORIN (corin, serine peptidase)
- CYP11B1 (cytochrome P450 family 11 subfamily B member 1)
- F5 (coagulation factor V)
- SLC25A20 (solute carrier family 25 member 20)
- ASH1L (ASH1 like histone lysine methyltransferase)
- PPARG (peroxisome proliferator activated receptor gamma)
- ABCB11 (ATP binding cassette subfamily B member 11)
- ABCB4 (ATP binding cassette subfamily B member 4)
- HBA2 (hemoglobin subunit alpha 2)
- HBA1 (hemoglobin subunit alpha 1)
- LMNA (lamin A/C)
- MYT1L (myelin transcription factor 1 like)
- ATP8B1 (ATPase phospholipid transporting 8B1)

Identifier: HP:0100603
Synonyms: Hypertensive disorder of pregnancy; Toxaemia of pregnancy
Parent terms: is a Pregnancy history
Child terms with annotated genes: Maternal hypertension (8); Eclampsia (7); Preeclampsia (22)
